Phenotype: dopamine metabolism variant
Species: Caenorhabditis elegans
Database: WormBase phenotype annotations
Description: Animals exhibit variations in any chemical reaction or pathway involving dopamine, a catecholamine neurotransmitter and a metabolic precursor of noradrenaline and adrenaline, compared to control.
Identifier: WBPhenotype:0000233
Parent terms: is a neurotransmitter metabolism variant; is a biogenic amine physiology variant
Child terms with annotated genes: dopamine deficient (9)

Genes whose perturbation gives this phenotype (3):
- cat-2 (Biopterin-dependent aromatic amino acid hydroxylase family profile domain-containing protein;Tyrosine 3-monooxygenase): (allele) WBPaper00000365
- cat-4 (GTP cyclohydrolase 1): (allele) WBPaper00000365
- scc-2 (Nipped-B-like protein scc-2): (allele) WBPaper00000365

Further genes annotated to more specific terms (6):
bas-1, basl-1, cat-1, cat-3, dat-1, swip-10
